# 15326482-Table2

Organism: Homo sapiens
Source: Harmonizome dataset GeneSigDB Published Gene Signatures
Set type: PubMedID
Association: gene-PubMedID associations by PubMedID of publication reporting gene signature
Measurement: association by data aggregation

Genes (66):
- AKR1C1 (aldo-keto reductase family 1 member C1)
- AKR1C2 (aldo-keto reductase family 1 member C2)
- AKR1C3 (aldo-keto reductase family 1 member C3)
- ANGPTL2 (angiopoietin like 2)
- ANPEP (alanyl aminopeptidase, membrane)
- CAPG (capping actin protein, gelsolin like)
- CAV1 (caveolin 1)
- CD248 (CD248 molecule)
- CDC23 (cell division cycle 23)
- CDKN2C (cyclin dependent kinase inhibitor 2C)
- CLGN (calmegin)
- COL6A3 (collagen type VI alpha 3 chain)
- CRABP2 (cellular retinoic acid binding protein 2)
- CRYBG1 (crystallin beta-gamma domain containing 1)
- DLGAP5 (DLG associated protein 5)
- EFS (embryonal Fyn-associated substrate)
- EMP1 (epithelial membrane protein 1)
- EMX2 (empty spiracles homeobox 2)
- EN1 (engrailed homeobox 1)
- ENPP2 (ectonucleotide pyrophosphatase/phosphodiesterase 2)
- EPB41L3 (erythrocyte membrane protein band 4.1 like 3)
- FLRT2 (fibronectin leucine rich transmembrane protein 2)
- FOXF2 (forkhead box F2)
- FZD7 (frizzled class receptor 7)
- GLUL (glutamate-ammonia ligase)
- HMGB2 (high mobility group box 2)
- HMOX1 (heme oxygenase 1)
- HOXA10 (homeobox A10)
- HOXA9 (homeobox A9)
- HOXC10 (homeobox C10)
- HOXC6 (homeobox C6)
- ID2 (inhibitor of DNA binding 2)
- IRS1 (insulin receptor substrate 1)
- ISLR (immunoglobulin superfamily containing leucine rich repeat)
- ITPR3 (inositol 1,4,5-trisphosphate receptor type 3)
- KCNJ2 (potassium inwardly rectifying channel subfamily J member 2)
- KCNK2 (potassium two pore domain channel subfamily K member 2)
- LAMA3 (laminin subunit alpha 3)
- LRRC15 (leucine rich repeat containing 15)
- MAB21L1 (mab-21 like 1)
- MAFB (MAF bZIP transcription factor B)
- MET (MET proto-oncogene, receptor tyrosine kinase)
- MLPH (melanophilin)
- MME (membrane metalloendopeptidase)
- MMP3 (matrix metallopeptidase 3)
- MSX1 (msh homeobox 1)
- NRN1 (neuritin 1)
- OLFML3 (olfactomedin like 3)
- PBK (PDZ binding kinase)
- PCOLCE (procollagen C-endopeptidase enhancer)
- PITX2 (paired like homeodomain 2)
- PLPP3 (phospholipid phosphatase 3)
- QPCT (glutaminyl-peptide cyclotransferase)
- RAB31 (RAB31, member RAS oncogene family)
- REV3L (REV3 like, DNA directed polymerase zeta catalytic subunit)
- RRM2 (ribonucleotide reductase regulatory subunit M2)
- S100A4 (S100 calcium binding protein A4)
- SDC1 (syndecan 1)
- SECTM1 (secreted and transmembrane 1)
- SLC38A6 (solute carrier family 38 member 6)
- SLC5A3 (solute carrier family 5 member 3)
- SRPX (sushi repeat containing protein X-linked)
- TGFBR3 (transforming growth factor beta receptor 3)
- TWIST1 (twist family bHLH transcription factor 1)
- TYMS (thymidylate synthetase)
- ZFP36L2 (ZFP36 like 2 zinc finger CCCH-type)

Study: PMID:15326482
Link: http://genesigdb.org/genesigdb/signaturedetail.jsp?signatureId=15326482-Table2
